Cell type: Deep crypt secretory cell, Colonic crypt
Species: Mus musculus
Database: CellMarker 2.0
Papers: An unsupervised method for physical cell interaction profiling of complex tissues. Nature methods 2021 (PMID 34253926)
Tissue: Colonic crypt
Condition: normal

Marker genes (6):
- Agr2 (anterior gradient 2): experiment (PMID 34253926)
- Cd24a (CD24a antigen): experiment (PMID 34253926)
- Kit (Kit proto-oncogene receptor tyrosine kinase): experiment (PMID 34253926)
- Spdef (SAM pointed domain containing ets transcription factor): experiment (PMID 34253926)
- Spink4 (serine peptidase inhibitor, Kazal type 4): experiment (PMID 34253926)
- Tff3 (trefoil factor 3, intestinal): experiment (PMID 34253926)
